GO term: transmembrane transporter activity
Species: Arabidopsis thaliana
Database: Gene Ontology annotations
Description: Enables the transfer of a substance, usually a specific substance or a group of related substances, from one side of a membrane to the other.
Identifier: GO:0022857
Parent terms: is a transporter activity
Child terms with annotated genes: amine transmembrane transporter activity (2); water transmembrane transporter activity (35); chlorophyll catabolite transmembrane transporter activity (1); monoatomic ion transmembrane transporter activity (459); molybdate ion transmembrane transporter activity (6); arsenite transmembrane transporter activity (3); nitrate transmembrane transporter activity (31); carbohydrate transmembrane transporter activity (79); polyol transmembrane transporter activity (6); amino acid transmembrane transporter activity (76); polyamine transmembrane transporter activity (5); urea transmembrane transporter activity (5); nucleobase transmembrane transporter activity (31); choline transmembrane transporter activity (1); heme transmembrane transporter activity (8); efflux transmembrane transporter activity (17); organophosphate ester transmembrane transporter activity (66); quaternary ammonium group transmembrane transporter activity (4); alcohol transmembrane transporter activity (5); nucleobase-containing compound transmembrane transporter activity (84); oxidative phosphorylation uncoupler activity (3); passive transmembrane transporter activity (204); active transmembrane transporter activity (531); macromolecule transmembrane transporter activity (59); oligopeptide transmembrane transporter activity (36); xenobiotic transmembrane transporter activity (75); carboxylic acid transmembrane transporter activity (89); modified amino acid transmembrane transporter activity (12); auxin transmembrane transporter activity (30); vitamin transmembrane transporter activity (14); lipid transmembrane transporter activity (14); azole transmembrane transporter activity (7); carbohydrate derivative transmembrane transporter activity (97); sulfur compound transmembrane transporter activity (37); arsenate ion transmembrane transporter activity (4)
Aspect: molecular function
Further genes annotated only to more specific terms: 862
Evidence codes: IBA biological aspect of ancestor; IDA direct assay; IEA electronic annotation; IMP mutant phenotype; ISS sequence or structural similarity

Genes annotated directly (12):
- NST-K1 (nucleotide sugar transporter-KT 1): enables, IDA PMID:25053812
- AT5G28470 (Major facilitator superfamily protein): enables, IMP PMID:32156687; IEA; IBA
- IREG3 (iron-regulated protein 3): enables, IDA PMID:19675150
- TT12 (MATE efflux family protein): enables, IBA; ISS PMID:11283341
- AT5G42420 (Nucleotide-sugar transporter family protein): enables, IDA PMID:25053812
- AT1G34020 (Nucleotide-sugar transporter family protein): enables, IDA PMID:25053812
- AT1G21070 (Nucleotide-sugar transporter family protein): enables, IDA PMID:25053812
- AT2G39210 (Major facilitator superfamily protein): enables, IDA PMID:31710151
- UCP3 (Mitochondrial substrate carrier family protein): enables, IBA; IEA
- AT4G09810 (Nucleotide-sugar transporter family protein): enables, IDA PMID:25053812
- AT5G19760 (Mitochondrial substrate carrier family protein): enables, IBA; IEA
- AT1G76670 (Nucleotide-sugar transporter family protein): enables, IDA PMID:25053812

Genes annotated directly: enables, IEA (180):
AAT1, ABCB2, ABCI1, ANTR2, APE2, AT1G05030, AT1G34580, AT1G49960, AT1G63010, AT1G65550, AT1G67300, AT2G05760, AT2G18480, AT2G20780, AT2G34190, AT2G34350, AT2G34355, AT3G07080, AT3G09450, AT3G19940, AT3G21670, AT3G59310, AT3G59320, AT3G59330, AT3G59340,
AT4G03115, AT4G08895, AT4G11810, AT4G13150, AT4G22990, AT4G38050, AT4G38640, AT5G10190, AT5G17010, AT5G17630, AT5G25420, AT5G26250, AT5G46040, AT5G49990, AT5G59250, AT5G61520, AT5G62890, ATOEP16-2, AZG1, AZG2, BAT1, CAT2, CAT3, CAT4, CAT5,
CAT6, CAT7, CAT8, CAT9, CCC1, CUE1, DiT1, DIT2.1, DiT2.2, DUR3, G3Pp1, G3Pp2, G3Pp3, G3Pp4, G3Pp5, GPT1, GPT2, INT2, INT3, INT4, MBAC1, MSS1, NAT12, NAT7, NAT8,
NCS1, NIP1;2, NIP2;1, NLM1, NRT1.1, NRT2.2, NRT2.3, NRT2.4, NRT2.5, NRT2.6, NRT2.7, NRT2:1, OEP16-1, PDE135, PGLCT, PGP10, PHT4;1, PHT4;2, PHT4;3, PHT4;5, PHT4;6, PMT1, PMT2, PMT5, PMT6,
PPT2, PTR1, PTR3, PTR5, PUT1, PUT2, PUT4, PUT5, RMV1, SGB1, SIAR1, STP1, STP11, STP12, STP14, STP2, STP4, STP6, STP7, STP9, SUC1, SUC2, SUC9, SUT2, TIM23-1,
TIM23-2, TIM23-3, UMAMIT1, UMAMIT10, UMAMIT11, UMAMIT12, UMAMIT13, UMAMIT14, UMAMIT15, UMAMIT16-psi, UMAMIT17, UMAMIT19, UMAMIT2, UMAMIT20, UMAMIT21, UMAMIT22, UMAMIT23, UMAMIT24, UMAMIT25, UMAMIT26, UMAMIT27, UMAMIT28, UMAMIT29, UMAMIT3, UMAMIT30,
UMAMIT31, UMAMIT32, UMAMIT33, UMAMIT34, UMAMIT35, UMAMIT36, UMAMIT37, UMAMIT38, UMAMIT4, UMAMIT40, UMAMIT41, UMAMIT42, UMAMIT43-psi, UMAMIT44, UMAMIT45, UMAMIT46, UMAMIT47, UMAMIT6, UMAMIT7, UMAMIT8, UMAMIT9, UPS1, UPS2, UPS3, UPS4,
UPS5, VGT1, WAT1, ZIF1, ZIFL1

Genes annotated directly: enables, IBA (162):
HMA2, SULTR4;1, AT5G52450, AT1G11200, AT1G76530, BAC2, AT2G38330, AT4G33700, CHX10, AT1G15170, CHX25, SULTR3;1, AT1G15180, AT1G47530, PUP8, AT4G38380, ADNT1, ATCHX7, PUP6, ATPUP13, EDS5, CLT3, SULTR3;2, DTX35, AT2G21340,
CHX17, SULTR3;4, AT2G43240, CHX23, PUP17, AT5G17700, SULTR2;1, AT4G32510, AT4G18220, AT3G20240, RSH2, AT1G23300, PUP12, AT2G04050, AT2G04090, CHX11, CHX19, PUP11, chx28, ALF5, UTR6, PUP15, PUP2, AT1G20925, MHX,
AT1G78560, AT1G15160, AT3G06450, AT2G04080, CHX4, AT2G04100, CHX16, PUP19, AT1G66760, PUP5, AST56, AT4G14240, AT5G52790, SULTR4;2, AT3G23550, AT5G44050, BOR4, AST91, AT4G14230, ABCG3, CHX3, CHX12, CLT2, CHX2, AT1G61890,
PUP4, AT1G23070, AT5G49130, ZF14, AT1G78180, CHX15, AT3G03620, AT4G00350, PUP16, SULTR1;1, PUP14, AT4G35335, AT1G47330, AT1G76520, SULTR3;5, CHX21, AT1G33090, APC3, ABCG13, PUP1, CHX18, LAZ1, BOR5, AT5G65380, AT3G62270,
AT1G64820, AT4G18205, PXN, AT1G66780, AT3G25410, PUP3, AT1G03270, PUP7, AT3G05940, ATCHX5, ATPUP20, ABCI17, AT5G10420, CHX27, ATCHX1, AT4G21903, AT5G52050, PUP10, AT1G57980, CLT1, AT4G23030, ADS1, CHX20, CHX9, AT3G21690,
AT3G51870, HMA3, AT5G19700, APC2, PUP18, SULTR1;3, CHX26, AT3G26590, AT5G25430, AT1G73700, CHX6B, AT1G11670, AT2G34360, APC1, AT1G15150, AT2G14520, AT2G38510, AT1G33110, AT4G21910, HMA4, AT1G71140, BOR1, AT1G33080, DTX1, CHX6A,
SULTR1;2, AT1G77220, SHS1, AT4G22790, AT1G71870, AT5G64970, AT5G38030, AT1G33100, AT2G04070, ATCHX8, TAAC, CHX24

Genes annotated directly: enables, IEA; IBA (104):
- OCT6 (organic cation/carnitine transporter 6)
- GTR1 (Major facilitator superfamily protein)
- AT3G45700 (Major facilitator superfamily protein)
- PTR6 (Major facilitator superfamily protein)
- NRT1.6 (nitrate transporter 1.6)
- PTR4 (Major facilitator superfamily protein)
- AT5G65687 (Major facilitator superfamily protein)
- ERDL6 (Major facilitator superfamily protein)
- AT1G22570 (Major facilitator superfamily protein)
- AT3G05160 (Major facilitator superfamily protein)
- ESL1 (ERD (early response to dehydration) six-like 1)
- AT2G26690 (Major facilitator superfamily protein)
- GTR2 (Major facilitator superfamily protein)
- AT3G45690 (Major facilitator superfamily protein)
- AT3G05150 (Major facilitator superfamily protein)
- TDT (tonoplast dicarboxylate transporter)
- AT3G45660 (Major facilitator superfamily protein)
- PHT1;7 (phosphate transporter 1;7)
- ERD6 (Major facilitator superfamily protein)
- PHT1;8 (phosphate transporter 1;8)
- PHT1;6 (phosphate transporter 1;6)
- UNE2 (Major facilitator superfamily protein)
- OCT4 (organic cation/carnitine transporter4)
- PHT1;9 (phosphate transporter 1;9)
- AT1G25500 (Plasma-membrane choline transporter family protein)
- AT3G53960 (Major facilitator superfamily protein)
- PHT1;5 (phosphate transporter 1;5)
- AT1G19450 (Major facilitator superfamily protein)
- AT3G05400 (Major facilitator superfamily protein)
- PHT1;1 (phosphate transporter 1;1)
- AT3G45720 (Major facilitator superfamily protein)
- AT5G18840 (Major facilitator superfamily protein)
- AT3G20460 (Major facilitator superfamily protein)
- NiaP (Major facilitator superfamily protein)
- AT1G08890 (Major facilitator superfamily protein)
- TMT1 (tonoplast monosaccharide transporter1)
- AT2G16980 (Major facilitator superfamily protein)
- AT3G54450 (Major facilitator superfamily protein)
- AT4G04760 (Major facilitator superfamily protein)
- AT5G42210 (Major facilitator superfamily protein)
- NRT1.8 (NITRATE TRANSPORTER 1.8)
- AT3G03700 (Plasma-membrane choline transporter family protein)
- AT5G13760 (Plasma-membrane choline transporter family protein)
- INT1 (inositol transporter 1)
- AT5G11570 (Major facilitator superfamily protein)
- NRT1:2 (nitrate transporter 1:2)
- AT1G72130 (Major facilitator superfamily protein)
- AT1G72125 (Major facilitator superfamily protein)
- AT5G17830 (Plasma-membrane choline transporter family protein)
- OCT3 (organic cation/carnitine transporter 3)
- AT1G72140 (Major facilitator superfamily protein)
- AT1G22540 (Major facilitator superfamily protein)
- SFP2 (Major facilitator superfamily protein)
- AT1G08900 (Major facilitator superfamily protein)
- AT5G62730 (Major facilitator superfamily protein)
- OCT2 (organic cation/carnitine transporter 2)
- AT3G04440 (Plasma-membrane choline transporter family protein)
- AT2G18590 (Major facilitator superfamily protein)
- AT1G54730 (Major facilitator superfamily protein)
- AT3G25260 (Major facilitator superfamily protein)
- AT1G72120 (Major facilitator superfamily protein)
- AT3G15380 (Plasma-membrane choline transporter family protein)
- AT1G22550 (Major facilitator superfamily protein)
- AT5G13400 (Major facilitator superfamily protein)
- AT3G05165 (Major facilitator superfamily protein)
- PTR2 (peptide transporter 2)
- OCT1 (organic cation/carnitine transporter1)
- AT5G14940 (Major facilitator superfamily protein)
- AT2G37900 (Major facilitator superfamily protein)
- AT3G05155 (Major facilitator superfamily protein)
- PHT1;3 (phosphate transporter 1;3)
- ZIFL2 (zinc induced facilitator-like 2)
- AT2G16990 (Major facilitator superfamily protein)
- PHT1;4 (phosphate transporter 1;4)
- AT5G64500 (Major facilitator superfamily protein)
- AT3G01350 (Major facilitator superfamily protein)
- AT2G38100 (proton-dependent oligopeptide transport (POT) family protein)
- AT1G59740 (Major facilitator superfamily protein)
- AT3G45710 (Major facilitator superfamily protein)
- AT1G68570 (Major facilitator superfamily protein)
- AT2G40460 (Major facilitator superfamily protein)
- AT1G52190 (Major facilitator superfamily protein)
- SFP1 (Major facilitator superfamily protein)
- NRT1.9 (Major facilitator superfamily protein)
- NRT1.5 (nitrate transporter 1.5)
- TMT2 (tonoplast monosaccharide transporter2)
- MEE15 (Major facilitator superfamily protein)
- AT1G69860 (Major facilitator superfamily protein)
- AT3G16180 (Major facilitator superfamily protein)
- AT4G08878 (Major facilitator superfamily protein)
- AT4G36790 (Major facilitator superfamily protein)
- AT2G22730 (Major facilitator superfamily protein)
- AT3G45680 (Major facilitator superfamily protein)
- NAXT1 (nitrate excretion transporter1)
- AT5G19640 (Major facilitator superfamily protein)
- TMT3 (tonoplast monosaccharide transporter3)
- AT3G25280 (Major facilitator superfamily protein)
- AT2G48020 (Major facilitator superfamily protein)
- OCT5 (organic cation/carnitine transporter5)
- AT1G27040 (Major facilitator superfamily protein)
- AT1G33440 (Major facilitator superfamily protein)
- PHT1;2 (phosphate transporter 2)
- NRT1.7 (nitrate transporter 1.7)
- AT4G04750 (Major facilitator superfamily protein)
